# neurotransmitter transmembrane transporter activity (GO:0005326)

Organism: Homo sapiens
Source: miEAA, GO Annotations indirect mature

microRNAs (270):
hsa-miR-619-5p, hsa-miR-23b-3p, hsa-miR-940, hsa-miR-509-3-5p, hsa-miR-520a-3p, hsa-miR-4745-5p, hsa-miR-5089-5p, hsa-miR-30c-1-3p, hsa-miR-3190-3p, hsa-miR-3134, hsa-miR-26b-5p, hsa-miR-4485-5p, hsa-miR-4644, hsa-miR-1272, hsa-miR-147a, hsa-miR-4685-3p, hsa-miR-6785-5p, hsa-miR-185-5p, hsa-miR-520e-3p, hsa-miR-4693-3p, hsa-miR-545-3p, hsa-miR-548an, hsa-miR-4306, hsa-miR-6768-5p, hsa-miR-466,
hsa-miR-372-3p, hsa-miR-520g-3p, hsa-miR-8059, hsa-miR-6779-5p, hsa-miR-1322, hsa-miR-34a-5p, hsa-miR-4449, hsa-miR-450a-1-3p, hsa-miR-2682-5p, hsa-miR-939-5p, hsa-miR-4688, hsa-miR-23a-3p, hsa-miR-6077, hsa-miR-3688-5p, hsa-miR-5004-5p, hsa-miR-6890-3p, hsa-miR-937-5p, hsa-miR-6721-5p, hsa-miR-1-3p, hsa-miR-3612, hsa-miR-4275, hsa-miR-765, hsa-miR-6808-5p, hsa-miR-302d-3p, hsa-miR-4281,
hsa-miR-373-3p, hsa-miR-3158-5p, hsa-miR-552-3p, hsa-miR-6750-5p, hsa-miR-4691-5p, hsa-miR-7160-5p, hsa-miR-4773, hsa-miR-6792-3p, hsa-miR-548as-3p, hsa-miR-23a-5p, hsa-miR-1249-5p, hsa-miR-149-3p, hsa-miR-3689a-3p, hsa-miR-15b-5p, hsa-miR-4667-3p, hsa-miR-1185-2-3p, hsa-miR-6743-5p, hsa-miR-6504-3p, hsa-miR-6515-5p, hsa-miR-4722-3p, hsa-miR-106a-3p, hsa-miR-4731-5p, hsa-miR-3689c, hsa-miR-503-3p, hsa-miR-29c-3p,
hsa-miR-6766-5p, hsa-miR-6758-5p, hsa-miR-1324, hsa-miR-4722-5p, hsa-miR-148b-3p, hsa-miR-5695, hsa-miR-4514, hsa-miR-509-5p, hsa-miR-887-5p, hsa-miR-6822-5p, hsa-miR-6130, hsa-miR-1910-5p, hsa-miR-186-3p, hsa-miR-122-3p, hsa-miR-520c-3p, hsa-miR-1237-3p, hsa-miR-1827, hsa-miR-4510, hsa-miR-3166, hsa-miR-6797-5p, hsa-miR-142-5p, hsa-miR-548al, hsa-miR-100-5p, hsa-miR-383-3p, hsa-miR-424-5p,
hsa-miR-6856-3p, hsa-miR-7-5p, hsa-miR-548d-3p, hsa-miR-30c-2-3p, hsa-miR-5088-3p, hsa-miR-4330, hsa-miR-5683, hsa-miR-4756-5p, hsa-miR-3689b-3p, hsa-miR-544a, hsa-miR-519d-3p, hsa-miR-141-5p, hsa-miR-520d-3p, hsa-miR-6780a-5p, hsa-miR-4728-5p, hsa-miR-4478, hsa-miR-29a-3p, hsa-miR-6127, hsa-miR-5589-5p, hsa-miR-127-3p, hsa-miR-208b-5p, hsa-miR-3929, hsa-miR-6838-5p, hsa-miR-3934-5p, hsa-miR-16-5p,
hsa-miR-449c-5p, hsa-miR-6511a-5p, hsa-miR-665, hsa-miR-4743-3p, hsa-miR-6878-5p, hsa-miR-4494, hsa-miR-6893-5p, hsa-miR-20a-5p, hsa-miR-526b-3p, hsa-miR-6875-5p, hsa-miR-302e, hsa-miR-135a-5p, hsa-miR-6888-3p, hsa-miR-1205, hsa-miR-302a-3p, hsa-miR-1264, hsa-miR-4507, hsa-miR-4739, hsa-miR-6754-5p, hsa-miR-7106-5p, hsa-miR-6507-3p, hsa-miR-7515, hsa-miR-5702, hsa-miR-650, hsa-miR-3202,
hsa-miR-93-5p, hsa-miR-4291, hsa-miR-486-3p, hsa-miR-4695-5p, hsa-miR-548ac, hsa-miR-520h, hsa-miR-4445-3p, hsa-miR-302b-3p, hsa-miR-106b-5p, hsa-miR-1185-1-3p, hsa-miR-548bb-3p, hsa-miR-519e-5p, hsa-miR-452-3p, hsa-miR-4481, hsa-miR-4471, hsa-miR-4687-5p, hsa-miR-3714, hsa-miR-4533, hsa-miR-335-5p, hsa-miR-3130-3p, hsa-miR-548z, hsa-miR-3688-3p, hsa-miR-29b-3p, hsa-miR-6788-5p, hsa-miR-5590-3p,
hsa-miR-1273h-5p, hsa-miR-150-5p, hsa-miR-6799-5p, hsa-miR-520b-3p, hsa-miR-6778-3p, hsa-miR-6727-3p, hsa-miR-3940-5p, hsa-miR-4279, hsa-miR-4418, hsa-miR-7845-5p, hsa-miR-3913-5p, hsa-miR-4270, hsa-miR-3175, hsa-miR-3121-5p, hsa-miR-6825-5p, hsa-miR-4287, hsa-miR-3150a-3p, hsa-miR-3678-3p, hsa-miR-195-5p, hsa-miR-137-3p, hsa-miR-6129, hsa-miR-1910-3p, hsa-miR-432-3p, hsa-miR-6839-3p, hsa-miR-7156-3p,
hsa-miR-30b-3p, hsa-miR-1976, hsa-miR-519d-5p, hsa-miR-6749-3p, hsa-miR-106a-5p, hsa-miR-1251-3p, hsa-miR-515-5p, hsa-miR-499b-5p, hsa-miR-548h-3p, hsa-miR-4705, hsa-miR-3941, hsa-miR-202-5p, hsa-miR-17-5p, hsa-miR-3150b-3p, hsa-miR-1184, hsa-miR-2467-3p, hsa-miR-4784, hsa-miR-3126-5p, hsa-miR-15a-5p, hsa-miR-4768-3p, hsa-miR-34b-5p, hsa-miR-23b-5p, hsa-miR-4719, hsa-miR-6747-3p, hsa-miR-9-5p,
hsa-miR-4753-3p, hsa-miR-491-5p, hsa-miR-6773-3p, hsa-miR-6857-5p, hsa-miR-3122, hsa-miR-7151-3p, hsa-miR-4649-3p, hsa-miR-497-5p, hsa-miR-6756-5p, hsa-miR-676-3p, hsa-miR-4450, hsa-miR-302c-3p, hsa-miR-208a-5p, hsa-miR-512-3p, hsa-miR-92a-2-5p, hsa-miR-196a-3p, hsa-miR-6506-5p, hsa-miR-6883-5p, hsa-miR-130b-5p, hsa-miR-196b-5p, hsa-miR-24-3p, hsa-miR-1281, hsa-miR-4470, hsa-miR-6856-5p, hsa-miR-20b-5p,
hsa-miR-4672, hsa-miR-186-5p, hsa-miR-4441, hsa-miR-6782-3p, hsa-miR-17-3p, hsa-miR-1343-5p, hsa-miR-1277-5p, hsa-miR-328-5p, hsa-miR-6763-5p, hsa-miR-4692, hsa-miR-124-3p, hsa-miR-6513-5p, hsa-miR-4524b-3p, hsa-miR-1321, hsa-miR-3065-3p, hsa-miR-3671, hsa-miR-215-3p, hsa-miR-6133, hsa-miR-450b-5p, hsa-miR-4639-3p
